JUN (Jun proto-oncogene, AP-1 transcription factor subunit)
Homo sapiens, ChEA3 tissue library, muscle

Content: genes co-expressed with the factor in samples of this tissue

Co-expressed genes (300):
EGR1, FOS, JUNB, JUND, PAX7, ZFP36, ZPR1, FOSB, DUSP1, IER2, HSPA1A, HSPA1B, KLF2, DNAJB1, KLF4, CSRNP1, C11orf96, PRLR, SOX10, CXCL2, NFKBIA, RHOB, ATF3, NR4A1, CEBPD,
CXCR4, GJA4, SELE, ITPKB, DUSP8, VWA1, TACR3, CYP26B1, NDUFV3, BCL3, PPP1R15A, MIDEAS, ZNF302, INS-IGF2, IER5, TNFRSF18, BEGAIN, SF3A2, PROM1, SPRY1, NR4A2, OXER1, ARID5A, BRD4, ICAM1,
PDPN, SPARCL1, NOTCH1, RALGDS, PITX3, NRARP, CEBPB, SOCS3, DUSP2, GAS1, KCNK5, FZD10, TSHZ1, DOCK6, HNRNPUP1, RP11-752P2.2, MADCAM1, KLF6, SOX7, GAS7, ADCYAP1R1, NET1, RP11-819M15.2, NOP53, KLF11,
CHRDL2, PITPNC1, PIM3, TRIM47, ERFE, GADD45B, BTG2, BTBD3, KMT2B, CDKN1C, SEMA6A, MMP9, CASC3, RP5-1009N12.1, CAPN15, GABRQ, PLP1, HES5, KDM2A, OTOF, DCHS2, PPP1R15B, HSPA7, COL6A6, COL20A1,
FCER2, ANKRD65, DSCAM, GALNT9, BICRA, ZCCHC14, ATXN2L, POM121, SF1, MYC, PI15, KLF10, AC021021.1, REXO1, RELB, SKI, MYO15B, SLC7A10, DCAF12L1, PNRC1, RHOU, MAML1, RP11-15E1.6, CTD-2576F9.1, ZNF536,
PKD1P6, STAT5A, AC255361.1, DUSP16, DIO3, IRF8, C1QTNF3, USP36, RP11-599J14.2, DCAF12L2, HSPA12B, HMGA1P1, XYLT1, PIM1, NEURL1B, CRTC2, C1QTNF2, FBRS, PER1, CREBBP, DOC2B, HNRNPA1P61, PRKD2, DLL4, TTYH2,
DRD5P1, APLNR, PRR12, PRX, SRSF4, SETD1A, SF3A1, HES1, CACNA2D4, RNF144A, TSPY5P, CD34, EMILIN3, SPEN, RTN4RL2, AVPR1A, FGFR4, SIPA1, GPC4, HIC1, ZBTB7A, RASIP1, PLEKHG1, ITM2A, LRIG1,
PHF2, MSL1, BRD1, PLVAP, H1-10, CREB5, ZC3H4, GNA15, LY6H, RPS16P9, GPRASP1, KREMEN1, RP11-815J4.7, ZNF385A, IRF2BP2, TENT4A, BCORL1, FAM117A, PHF8, AC114755.7, ZNF395, ING1, ELL, BRD3, PECAM1,
MAFB, EGFL8, FNDC1, SIN3A, NUP153, CIMAP1B, CALCR, NPPC, TGFB3, BCL6B, PALD1, TYMP, DIPK1C, TUBB2B, MCAM, CCNI, TIE1, ZC3H18, PLAGL1, RFX1, EP400, FBRSL1, FAM110B, CCN3, HCFC1,
AHDC1, CRAMP1, FGD5, LOC102723475, AGTR1, CD83, CETP, IRF1, RP11-958N24.1, CDH5, SMTN, KDM6B, TNS2, PEG10, CDC42EP4, HAAO, CHERP, MAP3K11, TLE3, TLN2, UNK, POM121C, CNOT3, DMRT2, CCK,
PELP1, ZNF496, CLASRP, NID1, GFRA2, BTBD2, DHH, MED12, MSL2, SH3TC1, ELK1, PCDH12, WFDC2, NELFA, SPNS2, CAPN6, CLSTN3, XAB2, TGFBR3, KCNJ8, AXIN1, ENPP6, CPSF7, FLT4, GIGYF1,
SOX18, ETV3, BOC, DBX1, EFS, IL3RA, ZFP36L1, ZNF516, MAGEL2, ACKR3, IRF2BP1, PRPF8, MTA1, IL23A, SLC43A3, BRD2, KCNIP3, BAZ2A, LINGO2, KLK1, CD93, CNR1, SCAF4, IRGC, CNTNAP4
